Phenotype: decreased protein localization to plasma membrane during vegetative growth
Species: Schizosaccharomyces pombe
Database: PomBase single-locus phenotype annotations
Description: A cell phenotype observed in the vegetative growth phase of the life cycle in which the localization of a protein to the plasma membrane is decreased.
Identifier: FYPO:0008198
Parent terms: is a abnormal protein localization to plasma membrane during vegetative growth
Child terms with annotated genes: decreased protein localization to plasma membrane of cell tip during vegetative growth (8); decreased protein localization to plasma membrane, with protein mislocalized to cytoplasm, during vegetative growth (8)

Genes whose perturbation gives this phenotype (4):
- tcb1 (tricalbin, C2 domain protein (phospholipid binding) ER-plasma membrane tethering protein Tcb1): tcb1delta (deletion, microscopy) PMID:40629316
- tcb3 (tricalbin): tcb3delta (deletion, microscopy) PMID:40629316
- mid1 (anillin-related medial ring protein Mid1): mid1-helix*-Cter (amino_acid_deletion_and_mutation, Overexpression, Other) PMID:15572668
- efr3 (protein efr3): efr3delta (deletion, microscopy) PMID:39239853

Further genes annotated to more specific terms (14):
- opy1 (protein opy1)
- spo9 (ER farnesyl pyrophosphate synthetase Erg20)
- gtr1 (Gtr1/RagA G protein Gtr1)
- tea4 (tip elongation aberrant protein Tea4)
- apm1 (AP-1 complex subunit mu)
- sec3 (exocyst complex subunit Sec3)
- bch1 (ChAPs family protein)
- its3 (1-phosphatidylinositol-4-phosphate 5-kinase)
- ksg1 (serine/threonine protein kinase Ksg1)
- pom1 (DYRK family cell polarity protein kinase Pom1)
- pps1 (CDP-diacylglycerol-serine O-phosphatidyltransferase Pps1)
- mam2 (pheromone p-factor receptor Mam2)
- iml1 (GATOR1-SEACIT GTPase activating complex subunit Iml1)
- duc1 (protein duc1)
